positive regulation of canonical NF-kappaB signal transduction
Mus musculus, Gene Ontology annotations

Any process that activates or increases the frequency, rate or extent of a canonical NF-kappaB signaling cascade.

Identifier: GO:0043123
Synonyms: activation of I-kappaB kinase/NF-kappaB cascade; positive regulation of I-kappaB kinase/NF-kappaB cascade; positive regulation of I-kappaB kinase/NF-kappaB signaling; up regulation of I-kappaB kinase/NF-kappaB cascade; up-regulation of I-kappaB kinase/NF-kappaB cascade; upregulation of I-kappaB kinase/NF-kappaB cascade
Parent terms: is a regulation of canonical NF-kappaB signal transduction; is a positive regulation of intracellular signal transduction
Regulates: positively regulates canonical NF-kappaB signal transduction
Aspect: biological process
Evidence codes: IBA biological aspect of ancestor; IDA direct assay; IEA electronic annotation; IGI genetic interaction; IMP mutant phenotype; ISO sequence orthology; ISS sequence or structural similarity

Genes annotated directly (94):
- Sting1 (stimulator of interferon response cGAMP interactor 1): involved in, IDA PMID:32268090; IDA PMID:39262777; IEA; ISO
- Eda (ectodysplasin-A): acts upstream of or within, IMP PMID:18689798 | involved in, IBA; IEA; ISO
- Dab2ip (disabled 2 interacting protein): involved in, IMP PMID:19948740
- Lrrfip1 (leucine rich repeat (in FLII) interacting protein 1): acts upstream of or within, IDA PMID:19265123; IGI with Tlr4 PMID:19265123 | involved in, IEA
- Ankrd42 (ankyrin repeat domain 42): acts upstream of or within, IMP PMID:20547855
- Ltbr (lymphotoxin B receptor): involved in, IEA; IBA
- Irak1bp1 (interleukin-1 receptor-associated kinase 1 binding protein 1): involved in, IDA PMID:11096118; IEA
- Akap13 (A kinase anchor protein 13): involved in, ISS; IBA; ISO
- Irak2 (interleukin-1 receptor-associated kinase 2): involved in, IDA PMID:15082713; IBA | acts upstream of or within, IDA PMID:15082713
- Cth (cystathionine gamma lyase): involved in, IMP PMID:22244329
- Tirap (toll-interleukin 1 receptor (TIR) domain-containing adaptor protein): involved in, IMP (part of toll-like receptor 4 signaling pathway) PMID:11526399; IMP PMID:12447442; IBA; ISO; 1 more
- Adipoq (adiponectin, C1Q and collagen domain containing): acts upstream of or within, IDA PMID:12087086; IDA PMID:14522956
- Ddx21 (DExD box helicase 21): involved in, IMP PMID:21703541
- Pim2 (Pim2, proto-oncogene, serine/threonine kinase): involved in, IDA PMID:15548703; IBA
- Clec4n (C-type lectin domain family 4, member n): involved in, IDA PMID:17050534
- Huwe1 (HECT, UBA and WWE domain containing 1): acts upstream of or within, ISO | involved in, ISS; ISO
- Cat (catalase): acts upstream of or within, IDA PMID:15020231
- Traf1 (TNF receptor-associated factor 1): involved in, IMP PMID:22570473
- Traf5 (TNF receptor-associated factor 5): involved in, IMP PMID:15121867; IEA; ISO
- Bcl10 (B cell leukemia/lymphoma 10): acts upstream of or within, ISO | involved in, IDA PMID:22265677; ISS; IEA; ISO
- Irak3 (interleukin-1 receptor-associated kinase 3): acts upstream of or within, IDA PMID:12054681 | involved in, IBA
- Prkcb (protein kinase C, beta): involved in, IMP PMID:12118249
- Zc3hav1 (zinc finger CCCH type, antiviral 1): acts upstream of or within, ISO PMID:21102435 | involved in, ISO
- Sharpin (SHANK-associated RH domain interacting protein): involved in, IMP PMID:21455173; IMP PMID:21455180; IMP PMID:34755089; ISS; 3 more
- Lurap1 (leucine rich adaptor protein 1): involved in, IEA; ISS; IBA; ISO
- Mas1 (MAS1 proto-oncogene, G protein-coupled receptor): acts upstream of or within, IMP PMID:19404405
- Map3k7 (mitogen-activated protein kinase kinase kinase 7): acts upstream of or within, ISO | involved in, IGI with Tnf (positively regulates canonical NF-kappaB signal transduction) PMID:16260493; IGI with Tlr3 (positively regulates canonical NF-kappaB signal transduction) PMID:16260493; IGI with Il1 (positively regulates canonical NF-kappaB signal transduction) PMID:16260493; IBA; 2 more
- Casp1 (caspase 1): acts upstream of or within, ISO | involved in, IDA PMID:16585594; ISO
- Ripk2 (receptor (TNFRSF)-interacting serine-threonine kinase 2): acts upstream of or within, IMP PMID:14638696; ISO | involved in, IMP (positively regulates canonical NF-kappaB signal transduction) PMID:11894097; IMP (positively regulates canonical NF-kappaB signal transduction) PMID:11894098; IDA PMID:17947236; IMP PMID:22033934; 3 more
- Ube2i (ubiquitin-conjugating enzyme E2I): acts upstream of or within, IDA PMID:9223278
- Il1b (interleukin 1 beta): acts upstream of, ISO | involved in, IDA (positively regulates canonical NF-kappaB signal transduction) PMID:16260493; IGI with Map3k7 (positively regulates canonical NF-kappaB signal transduction) PMID:16260493; IBA; ISO; 1 more
- Ripk1 (receptor (TNFRSF)-interacting serine-threonine kinase 1): acts upstream of or within, IMP PMID:22089168 | involved in, IMP PMID:9529147; ISS; IEA; ISO
- Fbxw11 (F-box and WD-40 domain protein 11): acts upstream of or within, ISO | involved in, ISO
- Agt (angiotensinogen): acts upstream of or within, IDA (occurs in metanephros) PMID:19404405
- Peli1 (pellino 1): acts upstream of or within, IMP PMID:19734906
- Cul1 (cullin 1): acts upstream of or within, ISO | involved in, IEA; ISO
- Tlr4 (toll-like receptor 4): acts upstream of, ISO | acts upstream of or within, IDA PMID:19734906 | involved in, IDA (positively regulates canonical NF-kappaB signal transduction) PMID:16260493; IDA (positively regulates canonical NF-kappaB signal transduction) PMID:18261938; IEA; ISO
- Rela (Rela proto-oncogene, NFKB subunit): involved in, IDA PMID:22244329; IEA
- Trim32 (tripartite motif-containing 32): involved in, IDA PMID:16816390; IEA; ISO
- Abl2 (ABL proto-oncogene 2, non-receptor tyrosine kinase): acts upstream of or within, IGI with Abl1 (occurs in T cell; positively regulates canonical NF-kappaB signal transduction) PMID:18025176 | involved in, IEA
- Tlr7 (toll-like receptor 7): involved in, IDA PMID:12032557; IEA; ISO
- Birc2 (baculoviral IAP repeat-containing 2): involved in, IGI with Traf2 PMID:19815541; IEA
- Trappc9 (trafficking protein particle complex 9): acts upstream of or within, IMP PMID:15951441; IMP (occurs in enteric neuron) PMID:24011459
- Fasl (Fas ligand): involved in, IBA; IEA
- Abl1 (Abl proto-oncogene 1, non-receptor tyrosine kinase): acts upstream of or within, IGI with Abl2 (occurs in T cell; positively regulates canonical NF-kappaB signal transduction) PMID:18025176 | involved in, IEA
- Traf6 (TNF receptor-associated factor 6): acts upstream of or within, ISO | involved in, IMP PMID:15322147; IMP (occurs in fibroblast) PMID:20345905; IGI with Nlrc3 (positively regulates canonical NF-kappaB signal transduction) PMID:22863753; ISS; 2 more
- Tlr3 (toll-like receptor 3): acts upstream of or within, IDA PMID:19734906 | involved in, IMP PMID:12855817; IMP (positively regulates canonical NF-kappaB signal transduction) PMID:12855817; IDA (positively regulates canonical NF-kappaB signal transduction) PMID:16260493; IGI with Map3k7 (positively regulates canonical NF-kappaB signal transduction) PMID:16260493; 2 more
- Irak4 (interleukin-1 receptor-associated kinase 4): acts upstream of or within, ISO | involved in, IBA
- Myd88 (myeloid differentiation primary response gene 88): acts upstream of or within, IMP PMID:12855817; IDA PMID:19265123; IGI with Lrrfip2 PMID:19265123; IMP PMID:19265123 | involved in, IGI with Ticam1 PMID:12855817; IMP PMID:12855817; IEA
- Clec7a (C-type lectin domain family 7, member a): acts upstream of or within, ISO | involved in, IDA PMID:15213161
- Dhx36 (DEAH-box helicase 36): involved in, IMP PMID:21703541
- Tifa (TRAF-interacting protein with forkhead-associated domain): involved in, IDA (part of tumor necrosis factor-mediated signaling pathway) PMID:11798190; IEA; ISS; IBA; 1 more
- Rnf31 (ring finger protein 31): acts upstream of or within, ISO | involved in, IMP PMID:19136968; IMP PMID:20614026; ISS; IEA; 1 more
- Tnfsf11 (tumor necrosis factor (ligand) superfamily, member 11): involved in, IDA (positively regulates canonical NF-kappaB signal transduction) PMID:19298785; IBA
- Prkce (protein kinase C, epsilon): acts upstream of or within, IMP PMID:11696589
- Ikbkg (inhibitor of kappaB kinase gamma): acts upstream of or within, IDA PMID:14654787; ISO; ISO PMID:17702576 | involved in, ISS; IBA; ISO
- Carm1 (coactivator-associated arginine methyltransferase 1): acts upstream of or within, IMP PMID:15616592
- Unc5cl (unc-5 family C-terminal like): acts upstream of or within, IDA PMID:22158417; ISO | involved in, IBA; IEA
- Tnip2 (TNFAIP3 interacting protein 2): involved in, ISS; IBA; IEA; ISO
- Cx3cl1 (C-X3-C motif chemokine ligand 1): involved in, ISO; IEA
- Faim (Fas apoptotic inhibitory molecule): involved in, ISO; IEA
- Tradd (TNFRSF1A-associated via death domain): acts upstream of or within, ISO; ISO PMID:31390091 | involved in, IMP PMID:18641653; IEA
- Rbck1 (RanBP-type and C3HC4-type zinc finger containing 1): involved in, IMP PMID:19136968; IMP PMID:34755089; IBA; IEA; 1 more
- Tlr6 (toll-like receptor 6): acts upstream of or within, ISO | involved in, ISO
- Tnf (tumor necrosis factor): acts upstream of or within, ISO | involved in, IDA (positively regulates canonical NF-kappaB signal transduction) PMID:12867038; IDA (positively regulates canonical NF-kappaB signal transduction) PMID:16260493; IDA PMID:22089168; IDA PMID:2989794; 4 more
- Nod2 (nucleotide-binding oligomerization domain containing 2): acts upstream of or within, IMP (occurs in macrophage) PMID:15220916; ISO | involved in, IMP PMID:15692052; IDA (positively regulates canonical NF-kappaB signal transduction) PMID:18261938; IDA PMID:27007849; ISS; 2 more
- Nampt (nicotinamide phosphoribosyltransferase): acts upstream of, ISO
- Irak1 (interleukin-1 receptor-associated kinase 1): acts upstream of or within, IDA (occurs in T cell) PMID:12054681; ISO | involved in, IBA; IEA
- Ror1 (receptor tyrosine kinase-like orphan receptor 1): involved in, ISS; IBA; IEA; ISO
- Lrrc19 (leucine rich repeat containing 19): involved in, IMP PMID:26776522
- Tnfrsf19 (tumor necrosis factor receptor superfamily, member 19): acts upstream of or within, IDA PMID:10764796 | involved in, IEA
- Card9 (caspase recruitment domain family, member 9): acts upstream of or within, ISO | involved in, IBA; IEA; ISO
- Terf2ip (telomeric repeat binding factor 2, interacting protein): involved in, IDA PMID:20622870
- Ddx1 (DEAD box helicase 1): involved in, IMP PMID:21703541
- Tnfrsf1a (tumor necrosis factor receptor superfamily, member 1a): acts upstream of or within, ISO | involved in, IMP PMID:7525730; IEA
- Ubd (ubiquitin D): involved in, IMP PMID:19959714; IBA; IEA; ISO
- Tnfsf10 (tumor necrosis factor (ligand) superfamily, member 10): involved in, IBA; IEA
- Trim62 (tripartite motif-containing 62): acts upstream of or within, ISO | involved in, IBA; IEA; ISO
- Tgfbr3 (transforming growth factor, beta receptor III): acts upstream of or within, IMP PMID:17823118
- Malt1 (MALT1 paracaspase): acts upstream of or within, IMP PMID:14614861 | involved in, IBA; IEA; ISO
- Clec4d (C-type lectin domain family 4, member d): involved in, IMP PMID:23911656
- Tnfsf15 (tumor necrosis factor (ligand) superfamily, member 15): acts upstream of or within, ISO PMID:11911831 | involved in, IBA
- Lrrfip2 (leucine rich repeat (in FLII) interacting protein 2): acts upstream of or within, IDA PMID:19265123; IGI with Myd88 PMID:19265123; IGI with Tlr4 PMID:19265123; IMP PMID:19265123 | involved in, IEA
- Cd36 (CD36 molecule): acts upstream of or within, IMP PMID:16061696 | involved in, IEA; ISO
- Eda2r (ectodysplasin A2 receptor): involved in, IEA; ISS; ISO
- Tab3 (TGF-beta activated kinase 1/MAP3K7 binding protein 3): acts upstream of or within, ISO | involved in, ISS; IBA; IEA; ISO
- Traf2 (TNF receptor-associated factor 2): involved in, IDA PMID:11374864; IMP PMID:15121867; IDA PMID:19815541; IDA (part of tumor necrosis factor-mediated signaling pathway; positively regulates canonical NF-kappaB signal transduction) PMID:8710854; 4 more
- Ticam1 (TIR domain containing adaptor molecule 1): involved in, IGI with Myd88 (positively regulates canonical NF-kappaB signal transduction) PMID:12855817; IMP (positively regulates canonical NF-kappaB signal transduction) PMID:12855817; IMP PMID:21703541; IBA; 2 more
- Card19 (caspase recruitment domain family, member 19): acts upstream of or within, IDA PMID:32763502
- Card11 (caspase recruitment domain family, member 11): involved in, IMP PMID:12154356; IBA; IEA; ISO
- Ajuba (ajuba LIM protein): involved in, IMP (positively regulates canonical NF-kappaB signal transduction) PMID:15870274
- Tab2 (TGF-beta activated kinase 1/MAP3K7 binding protein 2): acts upstream of or within, ISO | involved in, ISS; IBA; IEA; ISO
- Traf3ip2 (TRAF3 interacting protein 2): involved in, IBA; IEA
- Nod1 (nucleotide-binding oligomerization domain containing 1): acts upstream of or within, ISO | involved in, IDA (positively regulates canonical NF-kappaB signal transduction) PMID:18261938; IDA PMID:27007849; IBA; IEA; 1 more

Genes annotated directly: involved in, ISS; IEA (4):
F2r, Htr2b, Ube2n, Xiap

Genes annotated directly: acts upstream of or within, ISO (5):
Casp7 Cyld Nagk Tmc8 Usp15

Genes annotated directly: involved in, ISS; IEA; ISO (9):
Dhx15, Eif2ak2, F2rl1, Ikbke, Inava, Nup62, Prkd1, Psma6, Rhoa

Genes annotated directly: involved in, IEA; ISO (29):
Camk2a, Casp8, Cav1, Ccdc22, Cd40, Cd74, Ddrgk1, Flot1, Flot2, Il1rap, Ilk, Insr, Ltf, Map3k13, Mtdh, Nfat5, Pink1, Prdx3, Prkn, Pycard, Rbx1, Slco3a1, Tfrc, Tgfb1, Tlr8,
Tlr9, Tnfrsf11a, Trim25, Trim8

Genes annotated directly: involved in, ISO (27):
Ccl21b, Cd4, Cx3cr1, Erc1, Gapdhrt, Gapdhrt2, Hspa1a, Hspa1b, Il1r1, Ins1, Ins2, Irf3, Lamtor5, Lims1, Mavs, Mid2, Nr2c2, Parp1, Pbld1, Pbld2, Plcg2, Prl, Stat3, Tgm2, Tlr2,
Trim52, Ube2v1

Genes annotated directly: involved in, IBA (10):
Tnfsf14, Lta, Trim12a, Card14, Ticam2, Ltb, S100a7l2, Card10, Cd40lg, Trim30b

Genes annotated directly: involved in, IEA (8):
Edar, Tbk1, Fadd, Lpar1, Tifab, Map3k3, Cflar, Lurap1l

Genes annotated directly: involved in, IBA; ISO (9):
S100a13, Il1a, Trim12c, Chuk, Trim30c, Trim5, Trim30d, Trim30a, Ikbkb

Genes annotated directly: involved in, IBA; IEA; ISO (4):
Trim38, S100a4, Trim13, S100b

Genes annotated directly: involved in, ISS; ISO (8):
Alpk1, Brd4, Ccl19, Ankrd17, Ccl21a, Gapdh, Peli2, Jmjd8

Genes annotated directly: involved in, ISS (4):
- Mul1 (mitochondrial ubiquitin ligase activator of NFKB 1)
- Litaf (LPS-induced TN factor)
- Atp2c1 (ATPase, Ca++-sequestering)
- Flna (filamin, alpha)

Shown not to apply (1):
- Irak2 : acts upstream of or within, IDA PMID:12220507
